# GPAA1

Organism: Homo sapiens
Source: Enrichr library BioPlex 2017
Set type: proteins that physically interact with the named protein or belong to its complex
Resource: http://bioplex.hms.harvard.edu/

Genes (17):
ARF6 ATP5F1B DPEP1 GABRA3 GABRG2 HTR3A LYPD3 MOXD1 PIGK PIGT PRSS50 PTGIR PTP4A2 TREH VNN2 YIPF3 ZACN
